GO term: aromatic amino acid transport
Species: Candida tropicalis MYA-3404
Database: Gene Ontology annotations
Description: The directed movement of aromatic amino acids, amino acids with aromatic ring, into, out of or within a cell, or between cells, by means of some agent such as a transporter or pore.
Identifier: GO:0015801
Parent terms: is a carboxylic acid transport; is a nitrogen compound transport
Aspect: biological process
Evidence codes: IEA electronic annotation

Genes annotated directly (1):
- ARO1 (Aro1p): acts upstream of or within, IEA
